Organism: Homo sapiens
Source: miEAA, miRTarBase mature

microRNAs (3):
- hsa-miR-26b-5p
- hsa-miR-221-3p
- hsa-let-7b-5p

microRNA set: MIEN1
